negative regulation of extracellular matrix disassembly
Bos taurus, Gene Ontology annotations

Any process that decreases the rate, frequency or extent of extracellular matrix disassembly. Extracellular matrix disassembly is a process that results in the breakdown of the extracellular matrix.

Identifier: GO:0010716
Synonyms: down regulation of extracellular matrix disassembly; down-regulation of extracellular matrix disassembly; downregulation of extracellular matrix disassembly; negative regulation of extracellular matrix breakdown; negative regulation of extracellular matrix degradation
Parent terms: is a regulation of extracellular matrix disassembly; is a negative regulation of extracellular matrix organization
Regulates: negatively regulates extracellular matrix disassembly
Aspect: biological process
Evidence codes: IEA electronic annotation; ISS sequence or structural similarity

Genes annotated directly (4):
- DPP4 (dipeptidyl peptidase 4): involved in, ISS
- FAP (fibroblast activation protein alpha): involved in, IEA
- GDPD2 (glycerophosphodiester phosphodiesterase domain containing 2): involved in, IEA
- RECK (reversion inducing cysteine rich protein with kazal motifs): involved in, IEA
